Set: MEKK1
Species: Homo sapiens
Database: Harmonizome dataset Kinase Library Serine Threonine Kinome Atlas
Description: mitogen-activated protein kinase kinase kinase 1, E3 ubiquitin protein ligase. The protein encoded by this gene is a serine/threonine kinase and is part of some signal transduction cascades, including the ERK and JNK kinase pathways as well as the NF-kappa-B pathway. The encoded protein is activated by autophosphorylation and requires magnesium as a cofactor in phosphorylating other proteins. This protein has E3 ligase activity conferred by a plant homeodomain (PHD) in its N-terminus and phospho-kinase activity conferred by a kinase domain in its C-terminus. [provided by RefSeq, Mar 2012] (NCBI Entrez Gene Database, 4214)
Set type: kinase
Association: substrate-kinase associations from high-thorughput phosphoproteomics data
Measurement: protein phosphorylation by PSPA

Genes (100):
- KCNMB4 (potassium calcium-activated channel subfamily M regulatory beta subunit 4)
- RRAS (RAS related)
- MYBPC2 (myosin binding protein C2)
- HUWE1 (HECT, UBA and WWE domain containing E3 ubiquitin protein ligase 1)
- PKP1 (plakophilin 1)
- MADD (MAP kinase activating death domain)
- TNRC6B (trinucleotide repeat containing adaptor 6B)
- OBI1 (ORC ubiquitin ligase 1)
- CSRP2 (cysteine and glycine rich protein 2)
- CD5 (CD5 molecule)
- KHDRBS1 (KH RNA binding domain containing, signal transduction associated 1)
- NF1 (neurofibromin 1)
- TUBB4A (tubulin beta 4A class IVa)
- TUBB4B (tubulin beta 4B class IVb)
- CCT3 (chaperonin containing TCP1 subunit 3)
- TUBB8 (tubulin beta 8 class VIII)
- TUBB6 (tubulin beta 6 class V)
- TUBB3 (tubulin beta 3 class III)
- RAF1 (Raf-1 proto-oncogene, serine/threonine kinase)
- TTN (titin)
- LRCH1 (leucine rich repeats and calponin homology domain containing 1)
- LRCH2 (leucine rich repeats and calponin homology domain containing 2)
- REPS1 (RALBP1 associated Eps domain containing 1)
- DAPP1 (dual adaptor of phosphotyrosine and 3-phosphoinositides 1)
- AFDN (afadin, adherens junction formation factor)
- PTPRA (protein tyrosine phosphatase receptor type A)
- GSR (glutathione-disulfide reductase)
- SOCS6 (suppressor of cytokine signaling 6)
- ARHGAP17 (Rho GTPase activating protein 17)
- FOXK2 (forkhead box K2)
- FOXK1 (forkhead box K1)
- BMPR2 (bone morphogenetic protein receptor type 2)
- HSP90AA1 (heat shock protein 90 alpha family class A member 1)
- UFL1 (UFM1 specific ligase 1)
- PRRC2B (proline rich coiled-coil 2B)
- GIPC1 (GIPC PDZ domain containing family member 1)
- TUBB2B (tubulin beta 2B class IIb)
- TUBB2A (tubulin beta 2A class IIa)
- STK26 (serine/threonine kinase 26)
- IRF5 (interferon regulatory factor 5)
- PTGDR2 (prostaglandin D2 receptor 2)
- ARF3 (ARF GTPase 3)
- FCGR2A (Fc gamma receptor IIa)
- UNK (unk zinc finger)
- POLR2E (RNA polymerase II, I and III subunit E)
- ZNF638 (zinc finger protein 638)
- SYK (spleen associated tyrosine kinase)
- SLC12A5 (solute carrier family 12 member 5)
- SLC12A2 (solute carrier family 12 member 2)
- GIPC3 (GIPC PDZ domain containing family member 3)
- LPAR1 (lysophosphatidic acid receptor 1)
- POLR3D (RNA polymerase III subunit D)
- PRKD2 (protein kinase D2)
- MCTS1 (MCTS1 re-initiation and release factor)
- RACK1 (receptor for activated C kinase 1)
- POF1B (POF1B actin binding protein)
- TUBB (tubulin beta class I)
- PNP (purine nucleoside phosphorylase)
- CDR2L (cerebellar degeneration related protein 2 like)
- PKD2 (polycystin 2, transient receptor potential cation channel)
- CAVIN3 (caveolae associated protein 3)
- BAIAP2L1 (BAR/IMD domain containing adaptor protein 2 like 1)
- NOSIP (nitric oxide synthase interacting protein)
- RPS28 (ribosomal protein S28)
- VPS13B (vacuolar protein sorting 13 homolog B)
- ILF3 (interleukin enhancer binding factor 3)
- GABBR1 (gamma-aminobutyric acid type B receptor subunit 1)
- KCNA5 (potassium voltage-gated channel subfamily A member 5)
- RASA1 (RAS p21 protein activator 1)
- ABLIM1 (actin binding LIM protein 1)
- DYNLT1 (dynein light chain Tctex-type 1)
- MAP3K20 (mitogen-activated protein kinase kinase kinase 20)
- PTDSS1 (phosphatidylserine synthase 1)
- DSP (desmoplakin)
- POLDIP2 (DNA polymerase delta interacting protein 2)
- TAF2 (TATA-box binding protein associated factor 2)
- CLASP1 (cytoplasmic linker associated protein 1)
- UPK3BL1 (uroplakin 3B like 1)
- PFKFB2 (6-phosphofructo-2-kinase/fructose-2,6-biphosphatase 2)
- MAP3K7 (mitogen-activated protein kinase kinase kinase 7)
- FLOT1 (flotillin 1)
- CAMSAP3 (calmodulin regulated spectrin associated protein family member 3)
- ASPSCR1 (ASPSCR1 tether for SLC2A4, UBX domain containing)
- STK3 (serine/threonine kinase 3)
- STK4 (serine/threonine kinase 4)
- CCDC85C (coiled-coil domain containing 85C)
- MAP4K2 (mitogen-activated protein kinase kinase kinase kinase 2)
- MAP4K3 (mitogen-activated protein kinase kinase kinase kinase 3)
- LMCD1 (LIM and cysteine rich domains 1)
- FOXO1 (forkhead box O1)
- JPH1 (junctophilin 1)
- BLVRA (biliverdin reductase A)
- JUP (junction plakoglobin)
- TRPM7 (transient receptor potential cation channel subfamily M member 7)
- CGN (cingulin)
- FOXO3 (forkhead box O3)
- CAPZB (capping actin protein of muscle Z-line subunit beta)
- TGM1 (transglutaminase 1)
- BRAF (B-Raf proto-oncogene, serine/threonine kinase)
- CORO1A (coronin 1A)
